# regulation of mRNA processing

Organism: Drosophila melanogaster
Source: Gene Ontology annotations
Aspect: biological process
Evidence codes: IBA biological aspect of ancestor; IEA electronic annotation; IGI genetic interaction; ISS sequence or structural similarity

Any process that modulates the frequency, rate or extent of mRNA processing, those processes involved in the conversion of a primary mRNA transcript into a mature mRNA prior to its translation into polypeptide.

Genes annotated directly (9):
- mle (maleless): involved in, ISS; IBA
- elav (embryonic lethal abnormal vision): involved in, IEA
- ssx (sister-of-Sex-lethal): involved in, IEA
- Sxl (Sex lethal): involved in, IEA
- CG8565 (uncharacterized protein): involved in, IBA
- CG34354 (uncharacterized protein): involved in, ISS
- fne (found in neurons): involved in, IGI with elav PMID:26124284
- SRPK (SR Protein Kinase): involved in, IBA
- Srpk79D (Serine-arginine protein kinase at 79D): involved in, IBA

Further genes annotated to more specific terms (98):
- Rm62 (Rm62)
- CG6999 (uncharacterized protein)
- Hrb98DE (Heterogeneous nuclear ribonucleoprotein at 98DE)
- CG4896 (uncharacterized protein)
- CG10445 (uncharacterized protein)
- qkr58E-1 (quaking related 58E-1)
- CG14641 (uncharacterized protein)
- Tnpo-SR (Transportin-Serine/Arginine rich)
- mbl (muscleblind)
- Prp19 (Pre-RNA processing factor 19)
- bru2 (bruno 2)
- Nab2 (Nuclear polyadenosine RNA-binding 2)
- Hrb87F (Heterogeneous nuclear ribonucleoprotein at 87F)
- Psi (P-element somatic inhibitor)
- CG7879 (uncharacterized protein)
- Spf45 (Spf45)
- Saf-B (Scaffold attachment factor B)
- eIF4A (eukaryotic translation initiation factor 4A)
- Srrm1 (Serine-arginine repetitive matrix 1)
- Prp6 (pre-mRNA processing factor 6)
- asf1 (anti-silencing factor 1)
- Pitslre (pitslre)
- dom (domino)
- Son (Son RNA binding protein)
- CG4021 (uncharacterized protein)
- CG2926 (uncharacterized protein)
- Fmr1 (Fragile X messenger ribonucleoprotein 1)
- Rox8 (Rox8)
- salm (spalt major)
- qkr58E-3 (quaking related 58E-3)
- pea (peanuts)
- tst (twister)
- Rbfox1 (RNA-binding Fox protein 1)
- Caper (caper)
- Doa (Darkener of apricot)
- maca (maca)
- Brr2 (Brr2 U5 snRNP complex subunit)
- Lsm11 (Lsm11)
- CG15747 (uncharacterized protein)
- Flacc (Fl(2)d-associated complex component)
- CG3927 (uncharacterized protein)
- Rbp1 (RNA-binding protein 1)
- Hakai (hakai)
- Pep (Protein on ecdysone puffs)
- sqd (squid)
- Rsf1 (Repressor splicing factor 1)
- SF2 (Splicing factor 2)
- SC35 (SR family splicing factor SC35)
- Hrb27C (Heterogeneous nuclear ribonucleoprotein at 27C)
- CG10418 (uncharacterized protein)
- tra2 (transformer 2)
- Spf30 (Splicing factor 30)
- Srp54 (Splicing regulatory protein 54)
- CG4119 (uncharacterized protein)
- Rbp1-like (Rbp1-like)
- fand (fandango)
- LSm-4 (Like Sm protein 4)
- CG11360 (uncharacterized protein)
- mub (mushroom-body expressed)
- CG14230 (uncharacterized protein)
- U2af50 (U2 small nuclear riboprotein auxiliary factor 50)
- ps (pasilla)
- Hel25E (Helicase at 25E)
- qkr54B (quaking related 54B)
- lark (lark)
- Sf3a1 (Splicing factor 3a subunit 1)
- snf (sans fille)
- fl(2)d (female lethal d)
- Cpsf6 (Cleavage and polyadenylation specific factor 6)
- Prp16 (pre-mRNA processing factor 16)
- how (held out wings)
- crn (crooked neck)
- trv (trivet)
- bru3 (bruno 3)
- mod (modulo)
- hfp (half pint)
- B52 (B52)
- nito (spenito)
- Mettl3 (Methyltransferase like 3)
- vir (virilizer)
- Dbp45A (DEAD box protein 45A)
- bru1 (bruno 1)
- qkr58E-2 (quaking related 58E-2)
- CG11454 (uncharacterized protein)
- x16 (x16 splicing factor)
- nsr (novel spermatogenesis regulator)
- snRNP-U1-C (small ribonucleoprotein particle U1 subunit C)
- Rrp5 (Ribosomal RNA Processing 5)
- CG10384 (uncharacterized protein)
- Prp39 (pre-mRNA processing factor 39)
- U2af38 (U2 small nuclear riboprotein auxiliary factor 38)
- HnRNP-K (Heterogeneous nuclear ribonucleoprotein K)
- Mettl14 (Methyltransferase like 14)
- Prp5 (pre-mRNA processing factor 5)
- obe (obelus)
- snRNP-U1-70K (small ribonucleoprotein particle U1 subunit 70K)
- Ythdc1 (YTH domain containing 1)
- pps (protein partner of snf)

Identifier: GO:0050684
Parent terms: is a regulation of mRNA metabolic process
Regulates: regulates mRNA processing
Child terms with annotated genes: regulation of mRNA 3'-end processing (11); regulation of mRNA splicing, via spliceosome (99); positive regulation of mRNA processing (3); negative regulation of mRNA processing (3)
